Organism: Homo sapiens
Source: Human Phenotype Ontology gene annotations

Genes with this phenotype in their diseases (1):
- CARD10 (caspase recruitment domain family member 10): immunodeficiency 89 and autoimmunity (OMIM:619632, 1/2)

Phenotype: Reduced circulating interleukin 10 concentration
An abnormally decreased concentration of interleukin 10 in the blood circulation.
Identifier: HP:0034163
Parent terms: is a Abnormal circulating interleukin 10 concentration
